Disease: asthma
Species: Saccharomyces cerevisiae S288C
Database: Alliance of Genome Resources disease annotations
Description: A bronchial disease that is characterized by chronic inflammation and narrowing of the airways, which is caused by a combination of environmental and genetic factors. The disease has symptom recurring periods of wheezing (a whistling sound while breathing), has symptom chest tightness, has symptom shortness of breath, has symptom mucus production and has symptom coughing.
Identifier: DOID:2841
Synonyms: AS1; asthmas; bronchial asthma
Parent terms: is a respiratory allergy; is a bronchial disease; is a obstructive lung disease
Child terms with annotated genes: chronic asthma (14)
Evidence codes: IEA electronic annotation; ISS sequence or structural similarity

Associated genes (39):
- AAH1 (adenine deaminase): implicated via orthology, IEA based on ADA (Hsa)
- CAR1 (arginase): implicated via orthology, IEA based on ARG2 (Hsa); IEA based on ARG1 (Hsa)
- CAT2 (carnitine O-acetyltransferase CAT2): marker via orthology, IEA based on Chat (Rno)
- CTA1 (catalase A): implicated via orthology, IEA based on CAT (Hsa) | marker via orthology, IEA based on CAT (Hsa)
- CTS2 (putative chitinase): implicated via orthology, IEA based on CHI3L1 (Hsa), CHIA (Hsa), CHIT1 (Hsa); IEA based on CHI3L1 (Hsa) | marker via orthology, IEA based on CHI3L1 (Hsa), CHIA (Hsa)
- CTT1 (catalase T): implicated via orthology, IEA based on CAT (Hsa) | marker via orthology, IEA based on CAT (Hsa)
- ESS1 (peptidylprolyl isomerase ESS1): implicated via orthology, IEA based on Pin1 (Rno)
- FAA1 (long-chain fatty acid-CoA ligase FAA1): implicated via orthology, IEA based on ACSL3 (Hsa)
- FAA3 (long-chain fatty acid-CoA ligase FAA3): implicated via orthology, IEA based on ACSL3 (Hsa)
- FAA4 (long-chain fatty acid-CoA ligase FAA4): implicated via orthology, IEA based on ACSL3 (Hsa)
- GAT1 (Gat1p): marker via orthology, IEA based on GATA3 (Hsa); IEA based on GATA3 (Hsa), Gata3 (Rno)
- GTT2 (glutathione transferase GTT2): implicated via orthology, IEA based on GSTT1 (Hsa)
- GZF3 (Gzf3p): marker via orthology, IEA based on GATA3 (Hsa), Gata3 (Rno); IEA based on GATA3 (Hsa)
- HMG1 (hydroxymethylglutaryl-CoA reductase (NADPH) HMG1): implicated via orthology, IEA based on HMGCR (Hsa)
- HMG2 (hydroxymethylglutaryl-CoA reductase (NADPH) HMG2): implicated via orthology, IEA based on HMGCR (Hsa)
- HMT1 (protein-arginine omega-N methyltransferase HMT1): marker via orthology, IEA based on Prmt1 (Rno)
- HMX1 (Hmx1p): marker via orthology, IEA based on HMOX1 (Hsa)
- HSL7 (protein arginine N-methyltransferase): marker via orthology, IEA based on Prmt5 (Rno)
- IKI3 (Elongator subunit IKI3): implicated via orthology, IEA based on ELP1 (Hsa)
- LAP2 (bifunctional aminopeptidase/epoxide hydrolase): marker via orthology, IEA based on LTA4H (Hsa), Lta4h (Rno)
- MET12 (methylenetetrahydrofolate reductase (NAD(P)H) MET12): implicated via orthology, IEA based on MTHFR (Hsa)
- MET13 (methylenetetrahydrofolate reductase (NAD(P)H) MET13): implicated via orthology, IEA based on MTHFR (Hsa)
- MRS6 (GTPase-activating protein MRS6): implicated via orthology, IEA based on CHML (Hsa)
- NSG1 (Nsg1p): implicated via orthology, IEA based on INSIG2 (Hsa)
- NSG2 (Nsg2p): implicated via orthology, IEA based on INSIG2 (Hsa)
- ORM1 (sphingolipid homeostasis protein ORM1): implicated via orthology, IEA based on ORMDL (Dme), ORMDL3 (Hsa) | marker via orthology, IEA based on ORMDL3 (Hsa)
- ORM2 (sphingolipid homeostasis protein ORM2): implicated via orthology, IEA based on ORMDL (Dme), ORMDL3 (Hsa) | implicated, ISS based on ORMDL3 (Hsa) PMID:25860149 | marker via orthology, IEA based on ORMDL3 (Hsa)
- PDE2 (3',5'-cyclic-nucleotide phosphodiesterase PDE2): implicated via orthology, IEA based on PDE4D (Hsa)
- PLB1 (lysophospholipase): marker via orthology, IEA based on Pla2g4a (Rno)
- PLB2 (lysophospholipase): marker via orthology, IEA based on Pla2g4a (Rno)
- PLB3 (lysophospholipase): marker via orthology, IEA based on Pla2g4a (Rno)
- PTC4 (type 2C protein phosphatase PTC4): implicated via orthology, IEA based on TAB1 (Hsa)
- RHO1 (Rho family GTPase RHO1): marker via orthology, IEA based on Rhoa (Rno)
- RPD3 (histone deacetylase RPD3): marker via orthology, IEA based on HDAC2 (Hsa)
- SFA1 (bifunctional alcohol dehydrogenase/S-(hydroxymethyl)glutathione dehydrogenase): marker via orthology, IEA based on ADH5 (Hsa) | implicated via orthology, IEA based on ADH5 (Hsa)
- SOD2 (superoxide dismutase SOD2): implicated via orthology, IEA based on SOD2 (Hsa)
- SPO1 (putative carboxylic ester hydrolase): marker via orthology, IEA based on Pla2g4a (Rno)
- STE13 (Ste13p): marker via orthology, IEA based on Dpp10 (Rno) | implicated via orthology, IEA based on DPP10 (Hsa)
- STE6 (ATP-binding cassette a-factor transporter STE6): marker via orthology, IEA based on ABCB1 (Hsa)

Further genes annotated to more specific terms (10):
- YVC1 (Yvc1p)
- SSA3 (Hsp70 family ATPase SSA3)
- CPR1 (peptidylprolyl isomerase CPR1)
- PER1 (Per1p)
- UTP21 (rRNA-processing protein UTP21)
- CPR3 (peptidylprolyl isomerase CPR3)
- STI1 (Hsp90 cochaperone STI1)
- SSA4 (Hsp70 family chaperone SSA4)
- SSA1 (Hsp70 family ATPase SSA1)
- SSA2 (Hsp70 family chaperone SSA2)
